Organism: Homo sapiens
Source: CellMarker 2.0
Tissue: Undefined
Condition: normal

Marker genes (50):
- B3GAT1 (beta-1,3-glucuronyltransferase 1): reported as CD57; company (PMID )
- CCR4 (C-C motif chemokine receptor 4): reported as CD194; company (PMID )
- CCR6 (C-C motif chemokine receptor 6): reported as CD196; company (PMID )
- CD160 (CD160 molecule): company (PMID )
- CD244 (CD244 molecule): company (PMID )
- CD27 (CD27 molecule): company (PMID )
- CD34 (CD34 molecule): company (PMID )
- CD38 (CD38 molecule): company (PMID )
- CD4 (CD4 molecule): company (PMID )
- CD45RA: company (PMID )
- CD68 (CD68 molecule): company (PMID )
- CD69 (CD69 molecule): company (PMID )
- CD7 (CD7 molecule): company (PMID )
- CD81 (CD81 molecule): company (PMID )
- CD8A (CD8 subunit alpha): reported as CD8; company (PMID )
- CXCR3 (C-X-C motif chemokine receptor 3): reported as CD183; company (PMID )
- FASLG (Fas ligand): reported as CD178; company (PMID )
- FCGR3A (Fc gamma receptor IIIa): reported as CD16; company (PMID )
- FLT3 (fms related receptor tyrosine kinase 3): company (PMID )
- Granzyme A: company (PMID )
- Granzyme B: company (PMID )
- IL-21R: company (PMID )
- IL12RB1 (interleukin 12 receptor subunit beta 1): reported as CD212; company (PMID )
- IL17RA (interleukin 17 receptor A): reported as CD217; company (PMID )
- IL18R1 (interleukin 18 receptor 1): reported as CD218a; company (PMID )
- IL2RB (interleukin 2 receptor subunit beta): reported as CD122; company (PMID )
- IL7R (interleukin 7 receptor): reported as CD127; company (PMID )
- ITGA4 (integrin subunit alpha 4): company (PMID )
- ITGAE (integrin subunit alpha E): reported as CD103; company (PMID )
- ITGAM (integrin subunit alpha M): company (PMID )
- ITGAX (integrin subunit alpha X): company (PMID )
- KIT (KIT proto-oncogene, receptor tyrosine kinase): reported as CD117; company (PMID )
- KLRB1 (killer cell lectin like receptor B1): reported as CD161; company (PMID )
- KLRC1 (killer cell lectin like receptor C1): company (PMID )
- KLRD1 (killer cell lectin like receptor D1): reported as CD94; company (PMID )
- KLRG1 (killer cell lectin like receptor G1): company (PMID )
- KLRK1 (killer cell lectin like receptor K1): reported as CD314; company (PMID )
- LY9 (lymphocyte antigen 9): reported as CD229; company (PMID )
- MME (membrane metalloendopeptidase): reported as CD10; company (PMID )
- NCAM1 (neural cell adhesion molecule 1): reported as CD56; company (PMID )
- NCR1 (natural cytotoxicity triggering receptor 1): reported as CD335; company (PMID )
- NCR2 (natural cytotoxicity triggering receptor 2): reported as CD336; company (PMID )
- NCR3 (natural cytotoxicity triggering receptor 3): reported as CD337; company (PMID )
- PTPRC (protein tyrosine phosphatase receptor type C): reported as CD45; company (PMID )
- ROR gamma T: company (PMID )
- SELL (selectin L): reported as CD62L; company (PMID )
- SLAMF7 (SLAM family member 7): reported as CD319; company (PMID )
- SPN (sialophorin): reported as CD43; company (PMID )
- ST2 (suppression of tumorigenicity 2): company (PMID )
- ZAP70 (zeta chain of T cell receptor associated protein kinase 70): company (PMID )

Cell type: Lymphoid cell, Undefined
Cell Ontology: CL:0001065
